CEBPG (CCAAT enhancer binding protein gamma) (part 4 of 4)
Homo sapiens, GTRD 20.06

Method: at least one ChIP-seq meta-cluster of the factor in the promoter, -1000 to +100 bp from the transcription start site

Bound genes, continued:
PYCR2, PYGL, PYGO2, PYROXD2, PYURF, QDPR, QKI, QNG1, QPCTL, QRICH1, QSOX1, QTGAL, QTMAN, QTRT1, QTRT2, R3HCC1, R3HDM1, R3HDM2, R3HDM2-DT, RAB10, RAB11A, RAB11B, RAB11B-AS1, RAB11FIP3, RAB11FIP5,
RAB13, RAB14, RAB17, RAB17-DT, RAB18, RAB1A, RAB20, RAB26, RAB28, RAB29, RAB2B, RAB30, RAB30-DT, RAB31, RAB33B, RAB33B-AS1, RAB37, RAB39B, RAB3D, RAB3IL1, RAB3IP, RAB40C, RAB43, RAB5B, RAB5C,
RAB5IF, RAB6A, RAB7A, RAB7B, RABEPK, RABGAP1L, RABGEF1, RABIF, RABL2A, RABL2B, RAC1, RACGAP1, RACK1, RACK1P3, RAD1, RAD18, RAD21, RAD21L1, RAD23A, RAD23B, RAD50, RAD51D, RAD52, RAD54B, RAD54L,
RAD9A, RAD9B, RAG1, RAI14, RALB, RALGAPA1, RALGAPB, RALGDS, RAMAC, RAMP1, RAN, RANBP1, RANBP10, RANBP17, RANBP2, RANBP3, RANBP3-DT, RANGAP1, RANGRF, RAP1B, RAP1GAP, RAP2B, RAP2C, RAP2C-AS1, RAPGEF5,
RARA, RARA-AS1, RARB, RARS1, RARS2, RASA2, RASAL1, RASGEF1B, RASGRF1, RASGRF2, RASGRP2, RASGRP3, RASSF4, RASSF5, RASSF6, RASSF7, RASSF8, RASSF8-AS1, RBBP5, RBBP6, RBBP8, RBFOX2, RBM10, RBM12, RBM14,
RBM15B, RBM17, RBM18, RBM20, RBM23, RBM25, RBM28, RBM3, RBM33, RBM33-DT, RBM39, RBM4, RBM41, RBM42, RBM44, RBM45, RBM47, RBM5, RBM7, RBM8A, RBMS3-AS3, RBMX, RBP4, RBPJ, RBPMS,
RBPMS-AS1, RBSN, RBX1, RC3H1, RC3H1-DT, RC3H2, RCAN1, RCAN3, RCC1, RCC1L, RCHY1, RCL1, RCN1, RDH11, RDH14, RDX, RECQL5, REEP4, REEP5, REEP6, RELL2, REN, REP15, REPIN1, RER1,
RERE, RERG-AS1, RERGL, RESF1, RESP18, RETREG1, RETREG1-AS1, RETREG2, REV1, REV3L, REX1BD, REXO2, REXO4, RFC1, RFC2, RFC4, RFESD, RFFL, RFK, RFNG, RFX1, RFX2, RFX3, RFX4, RFXANK,
RGL1, RGL3, RGMB, RGMB-AS1, RGN, RGPD8, RGR, RGS12, RGS14, RGS18, RGS20, RGS3, RGS5, RHBDD3, RHBDF1, RHBDF2, RHEB, RHEX, RHOA, RHOB, RHOF, RHOG, RHOQ, RHOT1, RHOT2,
RHOXF1P1, RHPN1, RHPN1-AS1, RIBC1, RIBC2, RIC8B, RIDA, RILPL2, RIMKLB, RIMOC1, RIN1, RING1, RIOK3, RIOX1, RIOX2, RIPK2, RIPK4, RITA1, RLBP1, RLF, RLIM, RLIMP1, RMC1, RMDN1, RMDN2,
RMDN3, RMND1, RMND5A, RMND5B, RN7SKP130, RN7SKP235, RN7SKP241, RN7SKP50, RN7SKP92, RN7SL1, RN7SL153P, RN7SL165P, RN7SL166P, RN7SL172P, RN7SL198P, RN7SL2, RN7SL252P, RN7SL290P, RN7SL3, RN7SL304P, RN7SL346P, RN7SL391P, RN7SL411P, RN7SL432P, RN7SL521P,
RN7SL546P, RN7SL625P, RN7SL652P, RN7SL678P, RN7SL684P, RN7SL69P, RN7SL700P, RN7SL708P, RN7SL736P, RN7SL738P, RN7SL741P, RN7SL743P, RN7SL761P, RN7SL774P, RN7SL832P, RN7SL863P, RNA5SP144, RNA5SP146, RNA5SP186, RNA5SP19, RNA5SP196, RNA5SP228, RNA5SP282, RNA5SP319, RNA5SP384,
RNA5SP390, RNA5SP426, RNA5SP429, RNA5SP441, RNA5SP448, RNA5SP477, RNA5SP50, RNA5SP531, RNA5SP60, RNA5SP68, RNASE2, RNASE4, RNASEH1, RNASEH1P2, RNASEK, RNASEK-C17orf49, RNASET2, RND1, RND2, RND3, RNF111, RNF113A, RNF114, RNF123, RNF126P1,
RNF13, RNF130, RNF138, RNF139, RNF139-DT, RNF14, RNF144B, RNF145, RNF149, RNF166, RNF167, RNF168, RNF182, RNF183, RNF185, RNF187, RNF19A, RNF19B, RNF2, RNF20, RNF212, RNF213-AS1, RNF215, RNF216, RNF220,
RNF24, RNF31, RNF32-DT, RNF38, RNF39, RNF40, RNF41, RNF43, RNF44, RNFT2, RNH1, RNMT, RNPEPL1, RNPS1, RNU1-103P, RNU11, RNU2-10P, RNU2-13P, RNU2-6P, RNU4-1, RNU4-14P, RNU4-2, RNU4-60P, RNU4ATAC11P, RNU5A-1,
RNU5A-3P, RNU5A-8P, RNU5B-1, RNU5E-1, RNU5E-4P, RNU5F-4P, RNU6-1013P, RNU6-10P, RNU6-1121P, RNU6-1137P, RNU6-1154P, RNU6-1195P, RNU6-1213P, RNU6-1215P, RNU6-1220P, RNU6-1232P, RNU6-1276P, RNU6-1299P, RNU6-135P, RNU6-193P, RNU6-2, RNU6-225P, RNU6-237P, RNU6-287P, RNU6-294P,
RNU6-301P, RNU6-313P, RNU6-317P, RNU6-323P, RNU6-338P, RNU6-348P, RNU6-364P, RNU6-382P, RNU6-384P, RNU6-430P, RNU6-433P, RNU6-465P, RNU6-466P, RNU6-485P, RNU6-505P, RNU6-506P, RNU6-517P, RNU6-563P, RNU6-599P, RNU6-645P, RNU6-657P, RNU6-728P, RNU6-757P, RNU6-784P, RNU6-813P,
RNU6-859P, RNU6-862P, RNU6-874P, RNU6-883P, RNU6-893P, RNU6-925P, RNU6-927P, RNU6-92P, RNU6-939P, RNU6-944P, RNU6-972P, RNU6ATAC, RNU6ATAC24P, RNU7-1, RNU7-160P, RNU7-176P, RNU7-193P, RNU7-195P, RNU7-200P, RNU7-27P, RNU7-28P, RNU7-70P, RNVU1-14, RNVU1-15, RNVU1-19,
RNVU1-24, RNVU1-26, RNVU1-28, RNVU1-34, RNVU1-4, RNVU1-6, RNY1, RNY4P10, RNY4P16, RO60, ROCK1P1, ROCK2, ROR1, ROR2, RORC, ROSSALIND, RP2, RPA3, RPAP1, RPAP3, RPEL1, RPF2, RPGRIP1, RPH3A, RPH3AL,
RPIA, RPL10A, RPL11, RPL12, RPL13, RPL13A, RPL13AP12, RPL13P5, RPL14, RPL15, RPL17, RPL17-C18orf32, RPL17P30, RPL18A, RPL19, RPL19P7, RPL21, RPL21P42, RPL21P43, RPL21P60, RPL21P76, RPL21P92, RPL22, RPL22L1, RPL22P16,
RPL23, RPL23A, RPL23AP18, RPL23AP21, RPL23AP7, RPL23AP79, RPL23AP8, RPL23AP82, RPL24, RPL26, RPL26L1, RPL26L1-AS1, RPL27, RPL27A, RPL27P3, RPL27P4, RPL3, RPL30, RPL31, RPL31P24, RPL31P43, RPL32, RPL34, RPL34-DT, RPL34P18,
RPL35, RPL35A, RPL35AP17, RPL36P10, RPL37, RPL38, RPL39, RPL4, RPL41, RPL4P6, RPL5, RPL5P31, RPL6, RPL6P25, RPL7A, RPL7AP24, RPL7AP6, RPL7AP74, RPL7AP82, RPL7L1, RPL7P17, RPL7P44, RPL8, RPL8P5, RPL9,
RPL9P12, RPL9P14, RPLP0, RPLP0P12, RPLP0P2, RPLP1, RPLP2, RPN1, RPN2, RPP14, RPP25L, RPRD1A, RPRD1B, RPRD2, RPS10P6, RPS11, RPS13, RPS15, RPS15A, RPS15P1, RPS16, RPS18, RPS19, RPS19BP1, RPS20,
RPS20P28, RPS20P29, RPS20P31, RPS20P33, RPS24, RPS24P10, RPS26P24, RPS27, RPS27AP4, RPS27L, RPS29, RPS2P46, RPS2P6, RPS3A, RPS3AP28, RPS3AP44, RPS4XP18, RPS4Y1, RPS5, RPS6, RPS6KA1, RPS6KB1, RPS6KB2, RPS6P17, RPS7,
RPS7P1, RPS8, RPSAP31, RPSAP35, RPSAP65, RPTOR, RPUSD3, RPUSD4, RRAGA, RRAS2, RRBP1, RREB1, RRM2B, RRN3, RRP1, RRP12, RRP15, RRP1B, RRP36, RRP9, RRS1, RRS1-DT, RS1, RSBN1, RSBN1L,
RSL1D1, RSL24D1, RSPH14, RSPO1, RSRC2, RSRP1, RSU1, RTBDN, RTEL1, RTEL1-TNFRSF6B, RTF1, RTL10, RTN4, RTP1, RTP3, RTTN, RUBCN, RUBCNL, RUFY3, RUMY1, RUNDC3A, RUNDC3B, RUNX1T1, RUSC1, RUSF1,
RUSF1-DT, RUVBL1, RUVBL2, RWDD1, RWDD3, RWDD3-DT, RWDD4, RXFP3, RXFP4, RXRB, RYK, RYR2, S100A11, S100A12, S100A14, S100A8, S100A9, S100P, S100PBP, SAA4, SAAL1, SACK1A, SACK1D, SACK1H, SACM1L,
SAFB2, SAG, SAGE1, SALL2, SALL4, SAMD4A, SAMD4B, SAMD8, SAMM50, SANBR, SAP18, SAP30, SAP30-DT, SAP30BP, SAP30BP-AS1, SAR1A, SARDH, SARS2, SASH1, SAT1, SAV1, SAXO2, SAXO4, SAXO5, SBF2,
SBNO1, SBNO2, SCAANT1, SCAF1, SCAF11, SCAF8, SCAI, SCAMP2, SCAMP5, SCAND1, SCAND3, SCAND3-AS1, SCAP, SCAPER, SCARB1, SCARF2, SCARNA16, SCARNA18B, SCARNA2, SCARNA7, SCAT1, SCAT2, SCAT8, SCFD1, SCG3,
SCG5, SCGN, SCIN, SCIRT, SCLT1, SCML4, SCN2A, SCN4A, SCN4B, SCN8A, SCNN1A, SCNN1B, SCNN1G, SCO1, SCP2, SCRIB, SCRT1, SCTR-AS1, SCUBE2, SCYL2, SDCBP2, SDE2, SDF2, SDF2L1, SDF4,
SDHAF1, SDHAF3, SDHAP2, SDHB, SDHD, SDR39U1, SEC11A, SEC13, SEC14L1, SEC1P, SEC22B, SEC23A, SEC23A-AS1, SEC23IP, SEC24A, SEC61A1, SEC61A2, SEC62, SECISBP2L, SECTM1, SEH1L, SEL1L3, SELENOH, SELENOP, SELENOT,
SELENOW, SEMA3A, SEMA3B, SEMA3C, SEMA4B, SEMA4C, SEMA4D, SEMA6A, SEMA6A-AS1, SEMA7A, SEMG1, SENP1, SENP2, SENP7, SENP8, SEPHS1, SEPSECS, SEPTIN10, SEPTIN11, SEPTIN12, SEPTIN2, SEPTIN7, SEPTIN7P13, SEPTIN7P2, SEPTIN7P9,
SEPTIN8, SEPTIN9, SERGEF, SERINC1, SERINC3, SERINC4, SERINC5, SERP1, SERPINA1, SERPINA10, SERPINA11, SERPINA3, SERPINA4, SERPINA5, SERPINA7, SERPINB6, SERPINB8, SERPINC1, SERPINE1, SERPINE2, SERPINF1, SERPING1, SERPINI1, SERTAD2, SESN1,
SESN2, SESTD1, SET, SETD1A, SETD3, SETD4, SETD5, SETD9, SETDB1, SETMAR, SEZ6, SEZ6L2, SF1, SF3A2, SF3A3, SF3B3, SF3B5, SF3B6, SFI1, SFN, SFPQ, SFR1, SFSWAP, SFTPD, SFXN2,
SFXN5, SGCE, SGK1, SGK3, SGO2, SGPL1, SGPP1, SGPP2, SGSM3, SGTA, SH2B1, SH2B2, SH2B3, SH2D3A, SH2D3C, SH2D4A, SH2D6, SH3BGRL2, SH3BP1, SH3BP2, SH3BP5L, SH3D19, SH3GL1, SH3GLB1, SH3GLB2,
SH3KBP1, SH3PXD2A, SH3RF1, SH3RF2, SH3TC1, SH3TC2, SH3TC2-DT, SH3YL1, SHANK2, SHC4, SHFL, SHH, SHKBP1, SHLD2, SHLD3, SHMT2, SHOC2, SHQ1, SHTN1, SIAH1, SIGIRR, SIGLECL1, SIK2, SIK3, SIKE1,
SIN3A, SINHCAF, SIRAL2, SIRPA, SIRT1, SIRT2, SIRT4, SIRT6, SIX5, SKA1, SKA3, SKAP1, SKIC3, SKIC8, SKIDA1, SKOR1-AS1, SLA, SLAIN2, SLAMF7, SLBP, SLC10A1, SLC10A5, SLC11A1, SLC11A2, SLC12A1,
SLC12A3, SLC12A6, SLC12A8, SLC12A9, SLC12A9-AS1, SLC13A3, SLC13A4, SLC15A2, SLC16A1, SLC16A10, SLC16A13, SLC16A3, SLC16A5, SLC16A9, SLC17A1, SLC17A2, SLC17A3, SLC17A5, SLC17A8, SLC18B1, SLC19A2, SLC1A1, SLC1A4, SLC1A5, SLC20A2,
SLC22A11, SLC22A12, SLC22A17, SLC22A31, SLC22A9, SLC23A1, SLC23A2, SLC25A10, SLC25A12, SLC25A15, SLC25A16, SLC25A17, SLC25A18, SLC25A19, SLC25A21, SLC25A25, SLC25A28, SLC25A29, SLC25A3, SLC25A33, SLC25A36, SLC25A4, SLC25A40, SLC25A43, SLC25A44,
SLC25A45, SLC25A51, SLC25A5P5, SLC25A6, SLC26A4, SLC26A9, SLC27A1, SLC27A4, SLC27A5, SLC28A2, SLC28A3, SLC29A1, SLC2A11, SLC2A14, SLC2A3, SLC2A4, SLC2A4RG, SLC2A7, SLC2A8, SLC2A9, SLC2A9-AS1, SLC30A5, SLC30A6, SLC30A6-DT, SLC30A9,
SLC31A1, SLC31A2, SLC33A1, SLC33A2, SLC34A2, SLC35A5, SLC35B1, SLC35D1, SLC35D2, SLC35F3, SLC35F5, SLC36A3, SLC36A4, SLC37A3, SLC37A4, SLC38A1, SLC38A11, SLC38A12, SLC38A2, SLC38A4, SLC38A4-AS1, SLC38A6, SLC38A7, SLC39A10, SLC39A11,
SLC39A13, SLC39A3, SLC39A8, SLC3A2, SLC44A1, SLC44A4, SLC45A4, SLC47A1, SLC49A3, SLC49A4, SLC4A1AP, SLC4A7, SLC4A8, SLC4A8-AS1, SLC51B, SLC5A11, SLC5A6, SLC5A9, SLC60A1, SLC60A2, SLC60A2-DT, SLC67A1, SLC67A2, SLC6A12, SLC6A14,
SLC6A15, SLC6A9, SLC71A2, SLC7A1, SLC7A11, SLC7A2, SLC7A5, SLC7A6, SLC7A6OS, SLC7A7, SLC9A1, SLC9A3-OT1, SLC9A5, SLC9A7, SLC9B1, SLCO2B1, SLCO6A1, SLF1, SLF2, SLIT3, SLK, SLMAP, SLPI, SLTM, SLU7,
SMAD1, SMAD2, SMAD3, SMAD3-AS1, SMAD5, SMAD6, SMAD7, SMAGP, SMAP2, SMARCA2, SMARCA4, SMARCA5, SMARCAD1, SMARCAD1-DT, SMARCAL1, SMARCC1, SMARCC2, SMARCD1, SMARCD2, SMARCD3, SMARCE1P1, SMC1A, SMC1B, SMC4, SMCHD1,
SMCO4, SMG1P3, SMG1P5, SMG5, SMG6, SMG8, SMIM12, SMIM13, SMIM14, SMIM14-DT, SMIM18, SMIM19, SMIM2-AS1, SMIM20, SMIM28, SMIM29-AS1, SMIM5, SMO, SMPD4, SMPDL3B, SMU1, SMYD3, SMYD4, SNAI1, SNAI3,
SNAP23, SNAP25-AS1, SNAP29, SNAP47, SNAPC2, SNAPC3, SNAPC5, SNCAIP-AS3, SNED1, SNF8, SNHG12, SNHG15, SNHG16, SNHG17, SNHG19, SNHG20, SNHG21, SNHG25, SNHG29, SNHG35, SNHG5, SNORA13, SNORA16A, SNORA21, SNORA40C,
SNORA48, SNORA55, SNORA74C-1, SNORA80B, SNORA80D, SNORA84, SNORC, SNORD104, SNORD114-1, SNORD118, SNORD121B, SNORD12B, SNORD12C, SNORD13, SNORD14, SNORD16, SNORD18A, SNORD3J, SNORD3P1, SNORD42B, SNORD43, SNORD46, SNORD49A, SNORD54, SNORD55,
SNORD58B, SNORD60, SNORD70, SNORD84, SNRNP25, SNRNP27, SNRNP70, SNRPA, SNRPA1-DT, SNRPB, SNRPB2, SNRPCP9, SNRPD3, SNRPE, SNRPF, SNRPF-DT, SNRPG, SNTB2, SNTG1, SNU13, SNUPN, SNW1, SNX1, SNX10, SNX12,
SNX17, SNX19, SNX2, SNX21, SNX27, SNX30, SNX30-DT, SNX5, SNX9, SOAT2, SOCS2, SOCS3, SOCS4, SOCS6, SOD1, SOD1P2, SOD2, SORBS2, SORBS3, SORD2P, SORL1, SORL1-AS1, SORT1, SOS1, SOWAHC,
SOX13, SOX2-OT, SOX5-AS1, SOX9-AS1, SP1, SP100, SP140L, SP2, SP3, SPACA6, SPAG1, SPAG4, SPAG7, SPAM1, SPART, SPART-AS1, SPAST, SPATA1, SPATA2, SPATA20, SPATA24, SPATA31G1, SPATA45, SPATA6, SPATC1L,
SPATS1, SPATS2, SPATS2L, SPCS2, SPEF2, SPEN, SPG21, SPHAR, SPHK1, SPHK2, SPI1, SPICE1, SPIN1, SPIN3, SPIRE1, SPIRE2, SPMIP3P1, SPNS1, SPNS3, SPOCD1, SPOCK2, SPON2, SPOP, SPP1, SPPL2A,
SPPL2B, SPPL3, SPR, SPRED1, SPRED2, SPRING1, SPRR2D, SPRTN, SPRY1, SPRY4, SPRYD4, SPRYD7, SPTA1, SPTBN2, SPTBN4, SPTBN5, SPTLC1, SPTLC2, SPX, SQLE, SQLE-DT, SQOR, SRA1, SRARP, SRBD1,
SRC, SRCIN1, SRD5A3, SREBF1, SREBF2, SREK1, SREK1IP1, SREK1IP1P2, SRFBP1, SRGAP1, SRGAP2, SRGAP3, SRI, SRP19, SRP68, SRP72, SRP72P2, SRP9, SRPRB, SRRD, SRRM1, SRRM3, SRRT, SRSF1, SRSF10,
SRSF11, SRSF4, SRSF7, SRSF9, SS18, SSB, SSBP1, SSC4D, SSH3, SSMEM1, SSPN-AS1, SSR1, SSR2, SSRP1, SSTR3, SSTR5, SSTR5-AS1, SSUH2, SSX5, SSX7, SSX9P, ST13, ST20, ST3GAL1, ST3GAL5,
ST3GAL6, ST6GAL1, ST7L, STAG3L5P, STAMBP, STAP2, STAR, STARD10, STARD7, STAT1, STAT3, STAT4, STAT4-AS1, STAT5A, STAT6, STAU1, STAU2, STAU2-AS1, STC2, STEAP2, STEAP2-AS1, STEAP4, STEEP1, STIL, STIM1,
STIM2, STIM2-AS1, STIP1, STK11, STK11IP, STK17A, STK17B, STK3, STK31, STK38L, STK40, STMN1, STMN3, STMP1, STOM, STOML1, STOML2, STON2, STPG1, STRADB, STRIP1, STRN, STS, STT3B, STUM,
STX10, STX12, STX16, STX16-NPEPL1, STX18, STX18-AS1, STX1A, STX1B, STX8, STXBP1, STXBP2, STXBP3, STXBP4, STXBP5-AS1, STYK1, SUB1, SUCLA2, SUCLG1, SUCO, SUFU, SUGP1, SUGP2, SUGT1, SUGT1-DT, SULT1A2,
SULT1C2, SULT1E1, SULT2A1, SULT2B1, SULT6B1, SUMF2, SUMO1, SUMO2, SUN1, SUN2, SUN3, SUOX, SUPT20H, SUPT3H, SUPT5H, SUPT7L, SUPV3L1, SUSD3, SUZ12, SVIL, SVIP, SVOP, SWI5, SWT1, SYBU,
SYCP1, SYF2, SYN1, SYN2, SYN3, SYNCRIP, SYNE1, SYNE4, SYNGR1, SYNJ1, SYNJ2BP, SYNJ2BP-COX16, SYNPO, SYNPO2, SYNPR, SYNRG, SYP, SYS1, SYS1-DBNDD2, SYT11, SYT14, SYT17, SYT7, SYTL1, SZRD1,
SZT2, TAB1, TAB2, TAC1, TAC4, TACC2, TACC3, TACO1, TACR1-AS1, TADA1, TADA2A, TADA3, TAF1, TAF12, TAF13, TAF15, TAF1D, TAF2, TAF4, TAF5, TAF7L, TAF9B, TAFA2, TAFA4, TAFA5,
TAL1, TAMALIN, TAMM41, TANGO6, TANK, TAOK3, TAP2, TAPBPL, TAPT1, TARBP2, TARID, TARS1, TARS2, TARS3, TAS1R1, TAS2R2, TASOR, TASOR2, TAT-AS1, TATDN1, TATDN3, TAX1BP1, TBC1D1, TBC1D13, TBC1D14,
TBC1D16, TBC1D17, TBC1D19, TBC1D22A, TBC1D22B, TBC1D25, TBC1D3P5, TBC1D3P7, TBC1D5, TBC1D8, TBC1D8B, TBC1D9, TBC1D9-AS1, TBCC, TBCCD1, TBCD, TBCK, TBK1, TBL1X, TBL1XR1, TBL3, TBP, TBPL1, TBX10, TBX15,
TBX3, TBX3-AS1, TBX6, TBXA2R, TCEA1, TCEANC, TCEANC2, TCERG1, TCF12, TCF23, TCF25, TCF3, TCF4, TCF7L2, TCFL5, TCHP, TCIRG1, TCN1, TCP1, TCP11L2, TCTA, TCTN1, TCTN3, TDP2, TDRD10,
TDRD7, TDRG1, TEAD1, TEAD1-AS1, TEC, TECR, TEF, TEFM, TEKT1, Telomerase-vert, TEN1-CDK3, TENM3, TENM4, TENM4-AS1, TENT2, TENT4A, TENT5A, TENT5B, TENT5D, TEP1, TERC, TES, TESK2, TESMIN, TET1,
TEX10, TEX12, TEX2, TEX22, TEX26-AS2, TEX41, TEX9, TF, TFAP2A, TFAP4, TFB1M, TFCP2, TFDP1, TFDP2, TFE3, TFEB, TFF3, TFG, TFPI, TFRC, TGFBI, TGFBR3, TGIF1, TGM4, TGS1,
THADA, THAP10, THAP12, THAP5, THNSL1, THOC1, THOC2, THOC5, THOC7, THOP1, THSD4, THTPA, THUMPD1, THUMPD3, THUMPD3-AS1, THYN1, TIA1, TICAM1, TICRR, TIGD1, TIGD2, TIGD5, TIGD6, TIGD7, TIMM10B,
TIMM13, TIMM17A, TIMM17B, TIMM22, TIMM29, TIMM44, TIMM50, TIMM9, TIMMDC1, TIMP3, TINAGL1, TINCR, TIPARP, TIPIN, TIPRL, TJAP1, TJP3, TK1, TLCD1, TLCD2, TLCD3B, TLCD4, TLCD5, TLDC2, TLE1,
TLE1-DT, TLE2, TLE5, TLL2, TLN1, TLN2, TLR5, TM2D1, TM2D2, TM4SF1, TM4SF1-AS1, TM4SF4, TM4SF5, TM7SF3, TM9SF3, TMA16, TMBIM1, TMBIM6, TMC7, TMC8, TMCC1, TMCC2, TMCC3, TMCO1, TMCO6,
TMED2, TMED5, TMEM101, TMEM102, TMEM106B, TMEM109-DT, TMEM114, TMEM115, TMEM120A, TMEM120B, TMEM121, TMEM123, TMEM126A, TMEM127, TMEM129, TMEM131, TMEM134, TMEM135, TMEM138, TMEM140, TMEM144, TMEM147, TMEM147-AS1, TMEM14A, TMEM14B,
TMEM14B-DT, TMEM14C, TMEM150A, TMEM150B, TMEM154, TMEM161B, TMEM161B-DT, TMEM165, TMEM167A, TMEM167B, TMEM170A, TMEM18, TMEM181, TMEM182, TMEM183AP2, TMEM184C, TMEM186, TMEM192, TMEM198B, TMEM203, TMEM205, TMEM208, TMEM209, TMEM212, TMEM213,
TMEM216, TMEM220, TMEM222, TMEM242, TMEM243, TMEM248, TMEM254, TMEM259, TMEM260, TMEM268, TMEM33, TMEM37, TMEM39A, TMEM39B, TMEM40, TMEM41B, TMEM50B, TMEM51, TMEM51-AS1, TMEM52, TMEM59, TMEM60, TMEM62, TMEM63A, TMEM63C,
TMEM68, TMEM69, TMEM70, TMEM79, TMEM82, TMEM87A, TMEM87B, TMEM8B, TMEM9, TMEM91, TMEM94, TMEM97P1, TMF1, TMIGD3, TMOD3, TMPPE, TMPRSS13, TMPRSS3, TMPRSS4, TMPRSS9, TMTC1, TMTC2, TMTC4, TMUB2, TMX1,
TMX3, TMX4, TNC, TNFAIP1, TNFAIP3, TNFAIP6, TNFAIP8, TNFRSF10A, TNFRSF10A-DT, TNFRSF10B, TNFRSF10C, TNFRSF1A, TNFRSF9, TNFSF13B, TNFSF14, TNFSF4, TNIP1, TNIP2, TNNT2, TNPO1, TNPO2, TNRC18, TNRC6A, TNRC6B, TNRC6C-AS1,
TNS1, TNS2, TNS2-AS1, TNS3, TNS4, TOB1, TOB1-AS1, TOB2, TOE1, TOM1L2, TOMM20, TOMM22, TOMM34, TOMM5, TOMM6, TOMM70, TOP1, TOP1MT, TOP3B, TOPBP1, TOPORS, TOR1A, TOR1AIP1, TOR1AIP2, TOR2A,
TOX3, TOX4, TP53, TP53BP1, TPD52, TPD52L2, TPGS2, TPH2, TPK1, TPM3, TPM4, TPRA1, TPRG1L, TPRN, TPRXL, TPST2, TPT1, TPX2, TRA2A, TRAC, TRADD, TRAF2, TRAF3IP2, TRAF3IP3, TRAF6,
TRAF7, TRAJ10, TRAJ23, TRAJ6, TRAK2, TRAM2-AS1, TRAPPC1, TRAPPC11, TRAPPC12, TRAPPC13, TRAPPC14, TRAPPC2B, TRAPPC4, TRAPPC5, TRAPPC6A, TRAPPC9, TRAV2, TRAV5, TRBV14, TRBV15, TRBV8-1, TRCR1, TRDMT1, TREM1, TREM2,
TREML1, TREX1, TRGJP2, TRIAP1, TRIB1, TRIB3, TRIM15, TRIM2, TRIM22, TRIM23, TRIM24, TRIM29, TRIM31, TRIM33, TRIM35, TRIM38, TRIM39, TRIM41, TRIM42, TRIM44, TRIM46, TRIM47, TRIM50, TRIM52, TRIM56,
TRIM67, TRIM69, TRIM74, TRIM80P, TRIP10, TRIP11, TRIP4, TRIR, TRMT1, TRMT10A, TRMT10B, TRMT10C, TRMT11, TRMT112, TRMT1L, TRMT2A, TRMT44, TRMT5, TRMT6, TRMT61B, TRNAU1AP, TRNP1, TRPC4AP, TRPM2, TRPM7,
TRPM8, TRPS1, TRPV2, TRUB1, TRUB2, TSC2, TSEN15, TSFM, TSGA10, TSGA10IP, TSHR, TSKU, TSKU-AS1, TSLIG2, TSN, TSNAXIP1, TSPAN1, TSPAN10, TSPAN19, TSPAN31, TSPAN33, TSPAN6, TSPEAR-AS1, TSPYL1, TSPYL2,
TSPYL4, TSSC4, TSSK3, TSTD2, TTBK2, TTC1, TTC12, TTC13, TTC14, TTC14-DT, TTC17, TTC19, TTC21B, TTC22, TTC23, TTC23L, TTC23L-AS1, TTC27, TTC28, TTC3, TTC32, TTC33, TTC34, TTC38, TTC39A,
TTC39C, TTC39C-AS1, TTC4, TTC7B, TTC8, TTC9C, TTI2, TTK, TTL, TTLL11, TTLL11-IT1, TTLL4, TTLL5, TTLL9, TTPAL, TTR, TTYH2, TUBA1C, TUBA3FP, TUBA4A, TUBA8, TUBB, TUBB2B, TUBBP1, TUBGCP3,
TUBGCP6, TUFM, TUFMP1, TUSC2, TUSC3, TUT1, TVP23B, TVP23C, TVP23C-CDRT4, TWNK, TXLNG, TXNDC11, TXNDC12, TXNDC9, TXNIP, TXNL1, TXNRD1, TXNRD1-AS1, TXNRD2, TYMP, TYW3, TYW5, TZMP1, U2AF1L4, U2SURP,
U2SURP-AS1, U62317.1, U8, U91324.1, UAP1, UBA2, UBA5, UBA52, UBA6, UBA6-DT, UBAC1, UBAC2, UBAC2-AS1, UBALD1, UBALD2, UBAP1, UBAP2, UBAP2L, UBASH3A, UBASH3B, UBB, UBC, UBD, UBE2A, UBE2B,
UBE2D2, UBE2D3, UBE2E3, UBE2F, UBE2F-SCLY, UBE2G2, UBE2H, UBE2I-AS1, UBE2J1, UBE2Q1, UBE2V1, UBE2V1P4, UBE2V2, UBE2W, UBE2Z, UBE3D, UBE4A, UBFD1, UBL5, UBL7, UBL7-DT, UBLCP1, UBN2, UBP1, UBQLN1,
UBR1, UBR2, UBR4, UBR5, UBR7, UBTF, UBXN11, UBXN2A, UBXN2B, UBXN6, UBXN7, UCA1, UCHL3, UCHL5, UCKL1-AS1, UFD1, UFM1, UFSP2, UGGT1, UGGT2, UGP2, UGT2A2, UGT2A3, UGT2B10, UGT2B11,
UGT2B11-AS1, UGT2B4, UGT2B7, UHRF2, UIMC1, ULBP1, ULK4, UMAD1, UMOD, UMODL1, UMPS, UNC119B, UNC13A, UNC13B, UNC13D, UNC45A, UNC50, UNC80, UNC93A, UNG, UNKL, UPP1, UQCC1, UQCC4, UQCC5,
UQCC6, UQCR11, UQCRB, UQCRBP2, UQCRC1, UQCRC2, UQCRFS1-DT, UQCRH, UQCRQ, URAD, URB1, URGCP, UROD, UROS, USF1, USF2, USF3, USH1C, USP11, USP13, USP16, USP2, USP2-AS1, USP20, USP22,
USP3, USP3-AS1, USP30, USP34, USP34-DT, USP36, USP37, USP38, USP39, USP40, USP41P, USP43, USP45, USP47, USP48, USP49, USP5, USP54, USP8, USPL1, UTP14A, UTP18, UTP23, UTP25, UTP3,
UTP6, UTRN, UTS2, UTS2B, UXT, UXT-AS1, VAMP3, VAMP5, VAPA, VASH2, VASP, VAT1, VAV2, VAV3, VBP1, VCPKMT, VDAC1P13, VDR, VEGFA, VEGFD, VEPH1, VEZT, VGF, VGLL4, VHL,
VIL1, VILL, VIM, VIM-AS1, VKORC1, VKORC1L1, VLDLR, VLDLR-AS1, VMA12, VMAC, VMP1, VN1R71P, VNN3P, VPS13A, VPS13A-AS1, VPS13D, VPS18, VPS25, VPS29, VPS33A, VPS35L, VPS36, VPS41, VPS45, VPS4A,
VPS4B, VPS50, VPS51, VPS52, VPS53, VPS72, VPS8, VPS9D1, VRK3, VSIG10, VSNL1, VTA1, VTN, VTRNA1-2, VTRNA1-3, VWA5A, VWA8, VWA8-AS1, VWC2L, VXN, WAC, WAPL, WARS1, WASF1, WASF1P1,
WASF2, WASHC2A, WASHC2C, WASHC2FP, WASHC3, WASHC4, WASHC5, WASL, WBP2, WBP4, WDFY1, WDFY3, WDFY3-AS2, WDHD1, WDPCP, WDR11, WDR11-DT, WDR13, WDR18, WDR20, WDR24, WDR25, WDR27, WDR31, WDR33,
WDR36, WDR43, WDR44, WDR45, WDR46, WDR48, WDR59, WDR6, WDR64, WDR7, WDR70, WDR73, WDR74, WDR76, WDR86-AS1, WDR89, WDR90, WEE2-AS1, WFDC1, WFDC3, WHAMM, WHR1, WHRN, WIPF1, WIPI1,
WNT11, WNT2B, WRAP53, WSB1, WSB2, WSCD1, WWC1, WWC2, WWOX, WWTR1, WWTR1-AS1, XAB2, XKR9, XPC, XPNPEP1, XPO5, XPOT, XPR1, XRCC2, XRCC4, XRCC5, XRCC6, XRN1, XRN2, XRRA1,
XTBD1, XXYLT1, XYLB, YAE1, YAE1-DT, YAP1, YARS1, YARS2, YBEY, YBX3, YES1, YIF1A, YIF1B, YIPF2, YJU2, YKT6, YME1L1, YOD1, YPEL2, YPEL5, YRDCP1, YTHDC1, YTHDF1, YTHDF2, YTHDF3,
YWHAB, YWHAEP2, YWHAEP7, YWHAH, YY1AP1, Y_RNA, Z82244.1, Z82244.2, Z93930.3, Z95114.4, Z95331.1, Z98752.4, ZACN, ZBBX, ZBED3, ZBED3-AS1, ZBED5, ZBTB1, ZBTB10, ZBTB11, ZBTB11-AS1, ZBTB14, ZBTB20, ZBTB21, ZBTB24,
ZBTB25, ZBTB35, ZBTB38, ZBTB4, ZBTB40, ZBTB41, ZBTB43, ZBTB44, ZBTB44-DT, ZBTB45, ZBTB5, ZBTB6, ZBTB7A, ZBTB7C, ZBTB8B, ZBTB9, ZC2HC1A, ZC2HC1C, ZC3H10, ZC3H11D, ZC3H12A, ZC3H12C, ZC3H13, ZC3H15, ZC3H4,
ZC3H7A, ZC3H7B, ZC3HAV1, ZCCHC2, ZCCHC8, ZCWPW2, ZDHHC11, ZDHHC16, ZDHHC17, ZDHHC18, ZDHHC9, ZEB1, ZEB1-AS1, ZEB2, ZER1, ZFAND1, ZFAND4, ZFAND5, ZFAS1, ZFHX2, ZFHX4-AS1, ZFP36L1, ZFP36L2, ZFP37, ZFP64,
ZFP90, ZFPL1, ZFR, ZFTRAF1, ZFX, ZFX-AS1, ZFYVE16, ZGPAT, ZGRF1, ZHX1, ZHX1-C8orf76, ZHX2, ZKSCAN1, ZKSCAN2, ZKSCAN4, ZKSCAN5, ZMAT1, ZMAT2, ZMIZ1, ZMIZ1-AS1, ZMIZ2, ZMPSTE24, ZMYM3, ZMYND10, ZMYND11,
ZNF101, ZNF106, ZNF114, ZNF121, ZNF14, ZNF140, ZNF146, ZNF148, ZNF155, ZNF16, ZNF165, ZNF169, ZNF17, ZNF175, ZNF180, ZNF181, ZNF19, ZNF20, ZNF205, ZNF207, ZNF213, ZNF213-AS1, ZNF215, ZNF217, ZNF219,
ZNF22-AS1, ZNF221, ZNF23, ZNF230, ZNF230-DT, ZNF232, ZNF232-AS1, ZNF234, ZNF235, ZNF24, ZNF250, ZNF252P, ZNF256, ZNF263, ZNF266, ZNF268, ZNF271P, ZNF274, ZNF276, ZNF280A, ZNF280D, ZNF283, ZNF292, ZNF296, ZNF3,
ZNF30, ZNF324B, ZNF329, ZNF331, ZNF34, ZNF341-AS1, ZNF343, ZNF350, ZNF354A, ZNF354B, ZNF384, ZNF385A, ZNF391, ZNF395, ZNF397, ZNF398, ZNF407, ZNF407-AS1, ZNF414, ZNF416, ZNF417, ZNF419, ZNF425, ZNF436, ZNF436-AS1,
ZNF444, ZNF445, ZNF446, ZNF451, ZNF460, ZNF460-AS1, ZNF461, ZNF473, ZNF484, ZNF486, ZNF490, ZNF497, ZNF500, ZNF501, ZNF503, ZNF503-AS2, ZNF510, ZNF514, ZNF516, ZNF516-AS1, ZNF526, ZNF529, ZNF529-AS1, ZNF540, ZNF543,
ZNF547, ZNF548, ZNF549, ZNF554, ZNF559, ZNF559-ZNF177, ZNF564, ZNF565, ZNF566, ZNF566-AS1, ZNF569, ZNF56P, ZNF57, ZNF570, ZNF571, ZNF572, ZNF577, ZNF579, ZNF580, ZNF581, ZNF582-DT, ZNF584, ZNF587, ZNF587B, ZNF589,
ZNF593, ZNF594, ZNF594-DT, ZNF598, ZNF608, ZNF609, ZNF611, ZNF615, ZNF616, ZNF621, ZNF622, ZNF625, ZNF638, ZNF641, ZNF644, ZNF646, ZNF649-AS1, ZNF658, ZNF667, ZNF667-AS1, ZNF668, ZNF669, ZNF670, ZNF670-ZNF695, ZNF674,
ZNF674-AS1, ZNF684, ZNF687, ZNF692, ZNF695, ZNF696, ZNF706, ZNF709, ZNF710, ZNF711, ZNF721, ZNF726, ZNF747, ZNF749, ZNF75A, ZNF76, ZNF764, ZNF766, ZNF767P, ZNF772, ZNF775, ZNF780B, ZNF782, ZNF783, ZNF789,
ZNF791, ZNF799, ZNF8, ZNF8-DT, ZNF8-ERVK3-1, ZNF805, ZNF813, ZNF816, ZNF816-ZNF321P, ZNF821, ZNF830, ZNF833P, ZNF835, ZNF839, ZNF84, ZNF84-DT, ZNF843, ZNF852, ZNF862, ZNF878, ZNF888, ZNF892, ZNF90, ZNF91, ZNF969P,
ZNFX1, ZNG1A, ZNG1E, ZNG1F, ZNHIT1, ZNHIT2, ZNHIT3, ZNHIT6, ZNRF1, ZNRF3, ZRANB2, ZRANB2-DT, ZRANB3, ZSCAN12, ZSCAN16, ZSCAN16-AS1, ZSCAN18, ZSCAN30, ZSCAN4, ZSCAN5A, ZSCAN5A-AS1, ZSCAN5C, ZSCAN9, ZSWIM4, ZSWIM7,
ZW10, ZYG11A, ZZEF1
